PMC9755837-Table 1.xls-Diff Data Cvs WT UP-Unnamed 16
Homo sapiens, Enrichr library Rummagene signatures

Study: PMC9755837
Set type: gene sets mined from supplementary tables of open-access papers
Resource: https://rummagene.com/

Labelled up (819):
MXD1, GLIS3, SELENOM, FAM47E-STBD1, MTMR10, GOLGA5, CASP5, CAV2, BARX2, GADD45A, MRPS18C, IGFBP2, CSF1, PLAAT3, LATS2, CXCL1, TRMO, DSP, DUSP18, PDE4DIP, IFNAR2, CALM3, WDR26, SAMD4A, MS4A18,
LOXL2, KRR1, CYP1B1, KLF5, CCNDBP1, KCNK15, SOCS3, TRMT11, PLK2, PEA15, SORBS1, OLFML2A, GINS3, FNDC4, MT2A, PSME2, SMIM13, COPA, RICTOR, TAX1BP3, IFITM2, EXT1, PTGER4, SUCO, CHMP4C,
SERTAD1, CAP2, CXCL10, PROM1, S100A11, FBXO2, MBD6, OR2T1, ACTA1, TOMM7, CSRP1, AQP3, ATF3, ATXN2L, ZNF841, RBFA, SVIL, FLRT3, CHTF8, SIRT4, ALPK3, DNAH14, GAD1, LAMC2, TBX3,
MATN3, QTRT2, PALS1, CNN2, SH3BGR, LIMA1, CCR1, MAP2K2, ETS2, IFITM3, ZNF579, ISG15, NCF2, TNFRSF10B, CTSA, TGFBI, SLC35D1, PGAM5, MARCHF2, COL12A1, RHOC, DCTN2, LARP6, BTBD10, SZT2,
CGGBP1, NUP98, CIDEC, ERP27, TMPPE, NPC2, PALMD, TRAF3, ATP9B, PTPRH, ACOX3, TCIM, RGL1, GGPS1, PARM1, CCDC88B, NDRG1, RPL37, MRPS33, SQSTM1, MINDY2, TTC39C, S100A6, SLC37A1, NUDT4,
GLRB, ZNF608, TIMP4, PRR5, CCN2, MCU, TPRA1, GLRX5, GADD45G, PLAC8, GAL, DAPK3, SAA2, CALR3, LAMA3, TUBA1A, ACOT13, CASZ1, MYO1C, DIPK2A, MPPE1, ZC3H12A, FGD3, WAPL, STEEP1,
KCNJ8, MAFB, LAMB2, CHML, ZSWIM8, MARK2, SLC2A8, TRNP1, GADD45B, MED18, VAMP8, TMSB4X, PICALM, VPS13D, DTNA, HDAC7, TAC3, ERAP1, CXCL5, POLR1D, DUSP3, RBM10, ANXA2P2, SRSF7, HSPB8,
CORO1A, UACA, RAB10, KLHL27, ERBB2, GNAO1, NTRK2, MICAL2, PRKAG2, SUSD4, GLDC, DNAJB2, SYBU, AMMECR1, ARL2BP, DCAF4L2, CXCL2, KIF3B, SEL1L3, SAA1, NAGK, FOXH1, DCAF4L1, INHBE, TPM1,
SPATA33, NRP2, TESK1, SPNS1, PHLDA1, PALLD, SOCS4, SOD3, FHL2, RRAGC, ALDH8A1, AKAP12, NDUFAF8, CAPZA1, NDUFC1, APH1B, PDZD11, GPX2, HDDC2, SAMD8, TP53INP1, ARHGEF28, CAVIN2, NES, MIB2,
DNAJC25, BMF, MORC4, SLC66A1, SOCS2, ZNF562, MTCL1, RGS6, BLVRB, GPNMB, CCDC120, DLG3, IL23A, GLMP, ASAP1, DHRS7B, STX3, TEAD4, SMURF1, SULT1C3, GSTZ1, UBE2L3, ABCB1, PARD6B, BCO2,
OTUB1, DKK3, TBX22, USP40, ANXA7, DYNC1I2, USB1, MXD4, OLFML3, ITGB6, TBC1D10A, LIMS2, ANXA3, JUN, AP1G1, NPR2, CADM1, OGDH, CRYBG2, IDNK, TENT5A, RGS3, HSF2, DCAF4, AKR1B15,
PPP1CA, CBX6, DIAPH2, INSR, GALNT10, CLTB, GRIA1, CTTN, CTSB, VPS26B, SLC35D2, STX11, CHP1, FXR2, PCDH17, DOCK8, ANXA1, JAK1, COL18A1, RHBDF1, CXCL16, STK40, TEAD1, PRRC1, COL5A2,
PIEZO1, OPTN, VCL, MAGED2, NEXN, VAMP5, VEPH1, SPATA20, IGFN1, NFE2L1, CBR4, RGS2, ZDHHC7, MYL6, NAPG, SLC4A4, ARHGAP29, CYP1A1, SYTL5, FKRP, RBPMS, CTNND2, SDC4, SDCBP2, KRT8,
TNFAIP2, UBL3, RTL8C, BACH1, TRIM8, ARHGEF5, APAF1, PKN2, LYPD1, KRT18, WWTR1, POLR2I, ZDHHC5, NPB, MAP1B, CELSR3, SPSB1, CCRL2, TMEM14DP, IBTK, H6PD, OSGIN1, MT1X, VIRMA, PTBP3,
PGAP6, TNIP1, TUBA4A, CPT1A, MAP4, S100A4, TMEM14EP, TMEM140, DERPC, HBEGF, WBP2, MAP3K8, CEBPD, MED31, AGR3, SYVN1, TFF2, YIPF5, ACKR2, LEAP2, WSB2, AHNAK, RRAS, ZNF561, FBXW4,
STAP2, TRIM24, PIK3R2, RHPN2P1, ETAA1, PLXND1, NAA38, PIK3AP1, LRRC8A, PLEKHM2, ZBTB20, NECTIN2, ELF4, POLD4, PCSK5, PARVA, ACYP1, CAVIN1, TSACC, SERPINB6, FZD5, PSMC4, PI4KB, PRR36, IL1RAP,
JMJD4, FSTL3, HIF1A, STIMATE, QKI, TPTEP2-CSNK1E, RNF187, ZEB2, CYP19A1, IFI27, TGFBR2, NINJ1, POGLUT3, RAB31, ZNF267, RHOB, CLDN12, SLIT2, ZNF836, LOXL4, PTPN1, WBP1L, GDA, IFI27L2, CCDC80,
OCLN, HDAC9, NDUFC2-KCTD14, PAX3, RGCC, RPL21, DRD3, NNMT, KLF10, TSPAN10, SCAND1, DUSP10, CTSH, NPNT, PPL, LDHB, IL13RA1, IL9, ESRRA, MXRA8, RHOD, TIGD2, INO80C, BIRC3, ELOVL7,
BRK1, FMOD, MYL9, CAPN2, RUSC2, MED9, FOSL2, CLDN16, SHC1, CGA, TJP1, ATP1B1, LINS1, LMCD1, IGFBP3, GNG5B, RAPGEF5, ATP6V0E1, COX5A, ARFGEF1, PLPP6, RECQL, PDGFA, WNT11, ADM,
CHD9, GDF15, HIC2, TNS1, ZC3H12D, ELP6, MYOF, CHMP3, MICALL1, AJUBA, SF3B2, BCAS2, FMO1, PARP12, SLPI, CHST15, ENPP1, JADE1, TXNRD2, MYH9, CLDN1, RAPGEF2, CCDC107, TNFRSF10D, RPL14,
IRF1, PTGES3L, SCNN1A, PTPN21, LTBP1, UQCC5, CDC42BPA, KIF13B, SLC16A14, CXCL3, CNKSR3, CPA2, STOML1, TM4SF5, B4GALT5, DIP2A, S100A13, PDGFRB, MEAF6, EIF4A2, CHCHD1, DCTN4, BRD10, IRAK2, PPARG,
ANXA2, H1-6, NUAK2, NRG1, NDUFC2, IDH2, PVR, TFPI2, MOSPD1, UBTD1, UQCRQ, BOK, ST3GAL1, FLNB, PERP, SAA4, MIGA1, NDFIP2, TMEM179B, CHD2, DUSP22, TMEM14B, SLC20A2, GPATCH3, EFEMP1,
RNASEH2C, ATF5, CDH2, HEG1, FABP3, FYB1, WWC1, IL18, DUSP4, HEATR5A, HYI, VPS4B, NFYC, FHDC1, LRRC42, NPHS2, PLPP1, FOS, GLIS1, PDGFC, FAM229A, SPATS2L, AKAP17A, SEMA7A, ELF3,
COMMD4, PARP4, CLPB, NRL, NUTF2, SNX24, PPIC, FLNC, CXCL6, NMB, FRMD8, NDUFB9, NCSTN, RND3, DAPK2, ARHGEF18, HRCT1, ATP5PF, TMEM54, PDE5A, F2RL1, BIK, NIPAL3, OR1I1, CCDC148,
TMEM114, MIF4GD, ATP8B1, ATP2B1, FAM131B, GLIPR2, DUSP1, DHRS3, TMPRSS7, YPEL5, MSANTD3, PARP8, TPM2, SMOX, PROSER2, UBE2L5, EDN1, RP2, PDCL3, ABTB2, ZDHHC14, HAUS3, CABLES1, PMVK, HSPA2,
MBNL2, SYNPO, MTMR3, RTF1, KAT14, CPTP, CCM2, RNF223, ADAM9, YBEY, SLC35A4, ZNF655, KLF11, TNS3, ILK, CYB5R1, SEC23B, GARS1, TNFRSF13B, JAG1, SETD7, RSF1, TACC2, ZYG11B, SPP1,
FAM177A1, NCK2, TOM1L2, OSMR, TNFRSF19, TAGLN, KXD1, RIC8B, NRDE2, JUNB, LYPD6B, NR0B2, ZFP36L1, P3H2, ADRA2C, CCN1, PARP14, TMEM87B, TRAPPC14, MT4, FBLN5, RNF103-CHMP3, HIVEP2, NME1, NR5A2,
TAFA5, VAT1, SIRAL2, VIL1, FAIM, TMEM14C, SMAD7, TTYH3, AKR1B10, SCN9A, PTPRM, UBAP2L, CCNI, SOX6, ATL3, SLC7A7, PRDM4, CUEDC1, SMIM10L1, ACE2, RASD1, CASP4, ZNF266, SKAP2, GLRX3,
ENDOV, MSRB3, SELENOS, AHR, CCNJL, TFF1, BRPF3, PPP1R12B, FRMD8P1, ANXA5, F2RL2, PPDPF, TOMM40L, ZNF407, STAT4, IFI27L1, S100A2, MMP23B, RELB, PRSS23, PCDH7, SERPINE1, RNF141, MMP14, UFD1,
MVB12B, PMS2, TTC39A, TNFAIP3, CREB5, SPTSSB, GNG5, PCDH9, SLC12A4, BMP2, KLHL24, UBQLN4, AKAP17BP, STAT1, SNORC, GCNT3, RNASET2, ZNF277, DNAJC25-GNG10, FBLIM1, PSTPIP2, SYTL2, RO60, FAM241B, CEMIP2,
S100A3, GNA12, RHPN2, EID3, CCNE2, CSNK1E, FILIP1L, TGIF1, ARL14, SIKE1, LRRC15, NABP2, FAM47E, MCUR1, MAP3K1, TNFRSF10A, TNFRSF10C, RTL8B, COMMD6, DAAM1, CDR2L, SNAP29, CNOT2, P2RX4, OR11H6,
ZNF367, EXOC7, MAPK1IP1L, ISG20, KLHL5, RETREG1, RHOF, RBM15, MRPL14, LMNA, SELENOK, ARPC5, HS2ST1, SGMS1, BCL3, KDM2A, PAWR, RTL8A, MYADM, SMPD1, SCRN1, RARB, CACNG4, ANKRD29, FAM114A1,
KRT15, ITGAV, MAU2, FBN1, SLC44A2, PHTF2, MMD, SLC49A4, RAB17, NECTIN3, GPRC5D, PARP9, RMC1, SULT1C4, SERPINE2, PHLDA2, LEPROTL1, ALKBH6, PSENEN
